Organism: Sus scrofa
Source: Gene Ontology annotations
Aspect: molecular function
Evidence codes: IEA electronic annotation

Genes annotated directly (1):
- ITPR1 (inositol 1,4,5-trisphosphate receptor type 1): enables, IEA

GO term: inositol 1,4,5-trisphosphate receptor activity involved in regulation of postsynaptic cytosolic calcium levels
Any inositol 1,4,5-trisphosphate receptor activity that is involved in regulation of postsynaptic cytosolic calcium ion concentration.
Identifier: GO:0098695
Synonyms: IP3 receptor activity involved in regulation of postsynaptic cytosolic calcium levels
Parent terms: is a inositol 1,4,5-trisphosphate-gated calcium channel activity
